Organism: Homo sapiens
Source: Enrichr library Rummagene kinases
Set type: gene sets mined from supplementary tables of open-access papers
Resource: https://rummagene.com/

Genes (10):
EIF4B, FZD2, INS, MAPK8, GADD45A, RRAS2, FOS, BID, MAP2K6, CUL2

Set: PMC9005964-DataSheet 1.xlsx-Sheet1-JNK MAPK8
Study: PMC9005964
